19523942-Table2
Homo sapiens, Harmonizome dataset GeneSigDB Published Gene Signatures

Study: PMID:19523942
Link: http://genesigdb.org/genesigdb/signaturedetail.jsp?signatureId=19523942-Table2
Set type: PubMedID
Association: gene-PubMedID associations by PubMedID of publication reporting gene signature
Measurement: association by data aggregation

Genes (58):
ABLIM3, ACTG2, ANXA2, ASCL1, BBOX1, BST1, C3, CCND2, CD74, CLDN5, CNN1, CNN2, CNP, CRMP1, CXCR4, CYP1B1, DSP, FABP7, FBN1, FCGBP, GATA6, GDF1, GFAP, GPM6A, GREM1,
HACD1, HLA-DPA1, HLA-DRA, INHBA, ITGBL1, MAP2K3, MET, NBL1, NID2, OLFM1, PAPPA, PFKP, PHLDA2, PMP2, PTGDS, PTGFR, PTPRZ1, RASSF2, RGS1, RGS4, RNASE1, S100A11, S100B, SERPINA3, SERPINH1,
SNAP25, SPOCK2, STAT1, STC2, SYT11, THBS1, TRAM2, TTYH1
